autosomal dominant intellectual developmental disorder
Saccharomyces cerevisiae S288C, Alliance of Genome Resources disease annotations

A intellectual disability characterized by an autosomal dominant inheritance pattern.

Identifier: DOID:0060307
Synonyms: autosomal dominant intellectual disability; autosomal dominant mental retardation; autosomal dominant non-syndromic intellectual disability; autosomal dominant non-syndromic mental retardation
Parent terms: is a autosomal dominant disease; is a intellectual disability
Child terms with annotated genes: Bryant-Li-Bhoj neurodevelopmental syndrome (2); developmental delay, dysmorphic facies, and brain anomalies (1); autosomal dominant intellectual developmental disorder 58 (1); autosomal dominant intellectual developmental disorder 59 (1); autosomal dominant intellectual developmental disorder 61 (1); autosomal dominant intellectual developmental disorder 65 (2); autosomal dominant intellectual developmental disorder 66 (1); autosomal dominant intellectual developmental disorder 69 (3); autosomal dominant intellectual developmental disorder 70 (1); autosomal dominant intellectual developmental disorder 74 (1); autosomal dominant intellectual developmental disorder type FRA12A (1); autosomal dominant intellectual developmental disorder 60 with seizures (1); neurodevelopmental disorder with or without autism or seizures (1); autosomal dominant intellectual developmental disorder 5 (1); neurodevelopmental disorder with hypotonia, stereotypic hand movements, and impaired language (2); autosomal dominant intellectual developmental disorder 23 (2); autosomal dominant intellectual developmental disorder 33 (1); autosomal dominant intellectual developmental disorder 35 (1); autosomal dominant intellectual developmental disorder 36 (1); autosomal dominant intellectual developmental disorder 38 (2); autosomal dominant intellectual developmental disorder 41 (1); autosomal dominant intellectual developmental disorder 42 (1); neurodevelopmental disorder with speech impairment and dysmorphic facies (1); developmental delay, hypotonia, and impaired language (2); neurodevelopmental disorder with dysmorphic facies and thin corpus callosum (1); neurodevelopmental disorder with dysmorphic facies and behavioral abnormalities (1); neurodevelopmental disorder with hypotonia, language delay, and skeletal defects with or without seizures (1); Ebstein-Bezieau neurodevelopmental syndrome (1); neurodevelopmental disorder with congenital cardiac defects and variable renal and ocular abnormalities (1); Yu-Kury neurodevelopmental syndrome (1); developmental delay with sleep apnea (1); neurodevelopmental disorder with ataxic gait, absent speech, and decreased cortical white matter (2); Pilarowski-Bjornsson syndrome (1); Witteveen-Kolk syndrome (1); autosomal dominant intellectual developmental disorder 56 (1); autosomal dominant intellectual developmental disorder 55 (1); autosomal dominant intellectual developmental disorder 53 (1); autosomal dominant intellectual developmental disorder 54 (1); autosomal dominant intellectual developmental disorder 50 (1); Clark-Baraitser syndrome (1); autosomal dominant intellectual developmental disorder 47 (1); intellectual developmental disorder with hypotonia, impaired speech, and dysmorphic facies (1); Pierpont syndrome (1); neurodevelopmental disorder with intellectual, visual, and language impairment (1); cerebellar ataxia type 47 (1); Coffin-Siris syndrome (8); Houge-Janssens Syndrome (2)
Evidence codes: IEA electronic annotation

Associated genes (1):
- RTS1 (protein phosphatase 2A regulatory subunit RTS1): implicated via orthology, IEA based on PPP2R5C (Hsa)

Further genes annotated to more specific terms (58):
- SIF2 (Sif2p)
- GIS1 (histone demethylase GIS1)
- CCH1 (calcium channel protein CCH1)
- CMR2 (Cmr2p)
- KAP104 (Kap104p)
- SET2 (histone methyltransferase SET2)
- EMP46 (Emp46p)
- VPS75 (Vps75p)
- NPL3 (mRNA-binding protein NPL3)
- RPT5 (proteasome regulatory particle base subunit RPT5)
- HHT2 (histone H3)
- HHT1 (histone H3)
- UIP5 (Uip5p)
- STH1 (RSC chromatin remodeling complex ATPase subunit STH1)
- SFH1 (Sfh1p)
- TEF1 (translation elongation factor EF-1 alpha)
- BUD2 (GTPase-activating protein BUD2)
- YPT31 (Rab family GTPase YPT31)
- SNF2 (SWI/SNF catalytic subunit SNF2)
- CHC1 (clathrin heavy chain)
- RSC8 (Rsc8p)
- SPT16 (chromatin-remodeling protein SPT16)
- SIN3 (transcriptional regulator SIN3)
- NAT1 (peptide alpha-N-acetyltransferase complex A subunit NAT1)
- PUF3 (mRNA-binding protein PUF3)
- SET4 (Set4p)
- RPH1 (Rph1p)
- SSN2 (Ssn2p)
- CHD1 (chromatin-remodeling ATPase CHD1)
- STE4 (G protein subunit beta)
- IRR1 (cohesin subunit IRR1)
- CDC4 (SCF ubiquitin ligase complex subunit CDC4)
- SET3 (histone-binding protein SET3)
- MSS4 (1-phosphatidylinositol-4-phosphate 5-kinase)
- PMC1 (calcium-transporting ATPase PMC1)
- YPT32 (Rab family GTPase YPT32)
- SMP1 (Smp1p)
- TEF2 (translation elongation factor EF-1 alpha)
- RPT6 (proteasome regulatory particle base subunit RPT6)
- APM4 (Apm4p)
- SWI3 (Swi3p)
- TOK1 (Tok1p)
- STE13 (Ste13p)
- EMP47 (Emp47p)
- RCK2 (serine/threonine protein kinase RCK2)
- SNF5 (Snf5p)
- NAB3 (Nab3p)
- UFD4 (putative ubiquitin-protein ligase UFD4)
- MUD2 (Mud2p)
- SNF12 (Snf12p)
- RSC6 (Rsc6p)
- CUL3 (cullin CUL3)
- NUS1 (ditrans,polycis-polyprenyl diphosphate synthase)
- SET1 (histone methyltransferase SET1)
- TPD3 (protein phosphatase 2A structural subunit TPD3)
- RRT13 (Rrt13p)
- RLM1 (Rlm1p)
- JHD1
